Organism: Mus musculus
Source: Mouse Genome Informatics, Mammalian Phenotype annotations of single-gene genotypes

Genes whose perturbation gives this phenotype (1):
- Men1 (multiple endocrine neoplasia 1): Men1<tm1Zqw>/Men1<+> PMID:12819299

Phenotype: increased adrenocortical adenoma incidence
greater than the expected number of a benign epithelial neoplasm with a glandular organization arising in the adrenal cortex, occurring in a specific population in a given time period
Identifier: MP:0010390
Synonyms: increased adrenal cortex adenoma incidence; increased adrenal cortical adenoma incidence
Parent terms: is a increased adrenal gland adenoma incidence; is a increased adrenal cortical tumor incidence
